GO term: transcription elongation by RNA polymerase I
Species: Macaca mulatta
Database: Gene Ontology annotations
Description: The extension of an RNA molecule after transcription initiation and promoter clearance at an RNA polymerase I specific promoter by the addition of ribonucleotides catalyzed by RNA polymerase I.
Identifier: GO:0006362
Synonyms: RNA elongation from Pol I promoter; transcription elongation from RNA polymerase I promoter
Parent terms: is a DNA-templated transcription elongation; part of transcription by RNA polymerase I
Aspect: biological process
Evidence codes: IBA biological aspect of ancestor; IEA electronic annotation

Genes annotated directly: involved in, IEA (6):
POLR1A, POLR1C, POLR1G, POLR1H, POLR2F, POLR2H

Genes annotated directly: involved in, IBA; IEA (4):
POLR1B POLR1E POLR1F POLR2E
